Grlf1 (Rho GTPase activating protein 35)
Mus musculus, RegNetwork

Targets (53):
Rhobtb2, Rhot2, Fgd1, Rac3, Arhgef3, Arhgef11, Rasa1, Trio, Rhou, Thy1, Rhoq, Arhgdig, Rhoj, Rnd3, Rhob, Rhof, Rhod, Arhgef18, Ngef, Fgd2, Src, Rhov, Net1, Sos2, Sema4d,
Fyn, Csk, Rhoa, Rnd1, Vav3, Tiam2, Rhobtb1, Fzr1, Arhgef16, Arhgef6, Arhgef4, F2, Cdc42, Prex1, Rhoh, Rhog, Arhgef17, Agt, Abr, Plxnb1, Gdi1, 4930544G11Rik, Sos1, Mcf2l, Rasgrf1,
Ubc, Rac2, Arhgef2
